# 11-beta-hydroxysteroid dehydrogenase (NAD+) activity

Organism: Canis lupus familiaris
Source: Gene Ontology annotations
Aspect: molecular function
Evidence codes: IBA biological aspect of ancestor; IEA electronic annotation

Catalysis of the reaction: an 11-beta-hydroxysteroid + NAD+ = an 11-oxosteroid + NADH + H+.

Genes annotated directly (1):
- HSD11B2 (hydroxysteroid 11-beta dehydrogenase 2): enables, IBA; IEA

Identifier: GO:0070523
Parent terms: is a steroid dehydrogenase activity, acting on the CH-OH group of donors, NAD or NADP as acceptor
